Organism: Drosophila melanogaster
Source: Gene Ontology annotations
Aspect: biological process
Evidence codes: IDA direct assay; IMP mutant phenotype

Genes annotated directly (6):
- Ac78C (Adenylyl cyclase 78C): involved in, IDA PMID:19046378
- Cyp6a2 (Cytochrome P450 6a2): involved in, IDA PMID:16713132
- Cyp6a8 (Cytochrome P450 6a8): involved in, IDA PMID:16713132
- Gr66a (Gustatory receptor 66a): involved in, IMP PMID:16979558; IMP PMID:19246397
- Gr93a (Gustatory receptor 93a): involved in, IMP PMID:19246397
- SMC6 (Structural maintenance of chromosomes 6): involved in, IMP PMID:17426757

Further genes annotated to more specific terms (4):
CG31300, CG13659, CG11893, CG13658

GO term: response to caffeine
Any process that results in a change in state or activity of a cell or an organism (in terms of movement, secretion, enzyme production, gene expression, etc.) as a result of a caffeine stimulus. Caffeine is an alkaloid found in numerous plant species, where it acts as a natural pesticide that paralyzes and kills certain insects feeding upon them.
Identifier: GO:0031000
Parent terms: is a response to purine-containing compound; is a response to alkaloid
Child terms with annotated genes: cellular response to caffeine (4)
